Bothrops fonsecai: curated Gene Ontology annotations
Source: UniProt-GOA
Evidence codes: EXP inferred from experiment; ISS sequence or structural similarity

extracellular region (cellular component, GO:0005576)
- P0DMG9 (L-amino-acid oxidase Bfon20): located in, EXP PMID:18760386

L-amino-acid oxidase activity (molecular function, GO:0001716)
- P0DMG9: enables, ISS
